# question

Organism: Homo sapiens
Source: Harmonizome dataset GeneRIF Biological Term Annotations
Set type: biological term
Association: gene-biological term associations from literature-supported statements describing functions of genes
Measurement: association by literature curation

Genes (48):
ACKR1 APOE ATM CARTPT CDKN1B CDKN2A CFI CRH CRP CSMD1 CYP2E1 DRD2 EGFR ESR2 FGF2 FSCN1 GPX8 H1-4 HAX1 HOXB13 HSPA5 HTRA2 IGF1 IL17A IL6
MAD2L1 MEN1 MICA MICB MYC MYO9B NCR3 NKX2-1 NME1 OPRM1 PALB2 PARL PIN1 PNPLA3 PTEN RYR1 SDC4 SLC4A1 TBC1D1 TNF TSHR UCP2 ZNF674
